GO term: CCA tRNA nucleotidyltransferase activity
Species: Drosophila melanogaster
Database: Gene Ontology annotations
Description: Catalysis of the reaction: a tRNA precursor + ATP + 2 CTP = a tRNA with a 3' CCA end + 3 diphosphate.
Identifier: GO:0004810
Parent terms: is a cytidylyltransferase activity; is a catalytic activity, acting on a tRNA
Aspect: molecular function
Evidence codes: ISS sequence or structural similarity

Genes annotated directly (1):
- CG2100 (uncharacterized protein): enables, ISS
